Organism: Homo sapiens
Source: Enrichr library UK Biobank GWAS v1
Set type: genes mapped to variants associated with a trait
Resource: https://www.ukbiobank.ac.uk/tag/gwas/

Genes (10):
- FSHB (follicle stimulating hormone subunit beta)
- MTMR3 (myotubularin related protein 3)
- DUSP6 (dual specificity phosphatase 6)
- FOXP2 (forkhead box P2)
- TET2 (tet methylcytosine dioxygenase 2)
- SKIDA1 (SKI/DACH domain containing 1)
- MAML3 (mastermind like transcriptional coactivator 3)
- GNAT1 (G protein subunit alpha transducin 1)
- TLR4 (toll like receptor 4)
- GNA12 (G protein subunit alpha 12)

Set: Number of self-reported operations 136
